# TAMIBAROTENE

Organism: Homo sapiens
Source: Probes & Drugs

Targets (11):
- TBXA2R (thromboxane A2 receptor): cellular pActivity 4.77
- RARB (retinoic acid receptor beta): agonist; biochemical pActivity 6.63; cellular pActivity 6.7; drug target
- RARA (retinoic acid receptor alpha): agonist; biochemical pActivity 6.9; cellular pActivity 7.3
- PGR (progesterone receptor): biochemical pActivity 4.54
- MEN1 (menin 1): biochemical pActivity 4.85
- KMT2A (lysine methyltransferase 2A): biochemical pActivity 4.85
- BLVRB (biliverdin reductase B): biochemical pActivity 5.86
- RARG (retinoic acid receptor gamma): agonist; biochemical pActivity 6.23; cellular pActivity 6.22
- ADORA3 (adenosine A3 receptor): biochemical pActivity 4.53
- CYP3A4 (cytochrome P450 family 3 subfamily A member 4): biochemical pActivity 4.97
- CYP26A1 (cytochrome P450 family 26 subfamily A member 1): biochemical pActivity 4.88
